# regulation of trophoblast cell migration

Organism: Homo sapiens
Source: Gene Ontology annotations
Aspect: biological process
Evidence codes: IDA direct assay; IMP mutant phenotype

Any process that modulates the frequency, rate or extent of trophoblast cell migration.

Genes annotated directly (2):
- FBN2 (fibrillin 2): involved in, IDA PMID:32329225
- YTHDF3 (YTH N6-methyladenosine RNA binding protein F3): involved in, IMP PMID:32194978

Further genes annotated to more specific terms (15):
CALR, ARHGDIB, C1QBP, APELA, ACVR1C, GJA1, MIR16-1, AGO2, VEGFA, NODAL, ACVR1B, SMURF2, SYDE1, TIMP1, MIR15B

Identifier: GO:1901163
Parent terms: is a regulation of cell migration
Regulates: regulates trophoblast cell migration
Child terms with annotated genes: negative regulation of trophoblast cell migration (8); positive regulation of trophoblast cell migration (7)
